Organism: Mus musculus
Source: MSigDB 2026.2.Mm, GO cellular component

Members (51):
- 1700012B09Rik (RIKEN cDNA 1700012B09 gene)
- Arl13b (ADP-ribosylation factor-like 13B)
- Cep126 (centrosomal protein 126)
- Cfap144 (cilia and flagella associated protein 144)
- Cfap36 (cilia and flagella associated protein 36)
- Cfap418 (cilia and flagella associated protein 418)
- Cibar1 (CBY1 interacting BAR domain containing 1)
- Cilk1 (ciliogenesis associated kinase 1)
- Clcn4 (chloride channel, voltage-sensitive 4)
- Cluap1
- Cplane2 (ciliogenesis and planar polarity effector 2)
- Disc1 (disrupted in schizophrenia 1)
- Dnali1 (dynein, axonemal, light intermediate polypeptide 1)
- Dync2i1 (dynein 2 intermediate chain 1)
- Dynlt2b (dynein light chain Tctex-type 2B)
- Dzip1 (DAZ interacting protein 1)
- Enkd1 (enkurin domain containing 1)
- Exoc2 (exocyst complex component 2)
- Exoc5 (exocyst complex component 5)
- Exoc7 (exocyst complex component 7)
- Exoc8 (exocyst complex component 8)
- Fank1 (fibronectin type 3 and ankyrin repeat domains 1)
- Ift122 (intraflagellar transport 122)
- Ift20 (intraflagellar transport 20)
- Ift46 (intraflagellar transport 46)
- Ift52 (intraflagellar transport 52)
- Ift56 (intraflagellar transport 56)
- Ift57 (intraflagellar transport 57)
- Ift88 (intraflagellar transport 88)
- Invs (inversin)
- Kcnf1 (potassium voltage-gated channel, subfamily F, member 1)
- Kcnj10 (potassium inwardly-rectifying channel, subfamily J, member 10)
- Kcnq1 (potassium voltage-gated channel, subfamily Q, member 1)
- Magi2 (membrane associated guanylate kinase, WW and PDZ domain containing 2)
- Mlf1 (myeloid leukemia factor 1)
- Mok (MOK protein kinase)
- Nek8 (NIMA (never in mitosis gene a)-related expressed kinase 8)
- Nphp1 (nephronophthisis 1 (juvenile) homolog (human))
- Nphp3 (nephronophthisis 3 (adolescent))
- Nphp4 (nephronophthisis 4 (juvenile) homolog (human))
- Odad2 (outer dynein arm docking complex subunit 2)
- Pqbp1 (polyglutamine binding protein 1)
- Prkaca (protein kinase, cAMP dependent, catalytic, alpha)
- Prkacb (protein kinase, cAMP dependent, catalytic, beta)
- Prkar2b (protein kinase, cAMP dependent regulatory, type II beta)
- Rab8a (RAB8A, member RAS oncogene family)
- Spaca9 (sperm acrosome associated 9)
- Traf3ip1
- Ttbk2 (tau tubulin kinase 2)
- Tulp3 (TUB like protein 3)
- Ush1g (USH1 protein network component sans)

Gene set: GOCC_CILIARY_BASE
ciliary base
Exact source: GO:0097546
